# L-serine degradation

Organism: Homo sapiens
Source: Biocyc, Enrichment Map gene sets

Genes (1):
- SDSL (serine dehydratase like)

Identifier: SERDEG-PWY
